Organism: Caenorhabditis elegans
Source: WormEnrichr library RNAi Phenotypes WormBase 2018
Set type: genes associated with a phenotype

Genes (133):
- abf-2 (Antibacterial factor-related peptide 2)
- abu-1 (Activated in Blocked Unfolded protein response)
- abu-11 (Activated in Blocked Unfolded protein response)
- abu-12 (Activated in Blocked Unfolded protein response)
- abu-13 (Activated in Blocked Unfolded protein response)
- abu-15 (Activated in Blocked Unfolded protein response)
- abu-2 (Activated in Blocked Unfolded protein response)
- abu-4 (Activated in Blocked Unfolded protein response)
- abu-6 (Activated in Blocked Unfolded protein response)
- abu-7 (Activated in Blocked Unfolded protein response)
- abu-8 (Activated in Blocked Unfolded protein response)
- abu-9 (Activated in Blocked Unfolded protein response)
- acdh-1 (Short/branched chain specific acyl-CoA dehydrogenase, mitochondrial)
- asp-3 (Aspartic protease 3)
- atf-7 (Transcription factor atf-7)
- atfs-1 (Stress activated transcription factor atfs-1)
- B0024.4 (CUB_2 domain-containing protein)
- bec-1 (Beclin homolog)
- bli-3 (Dual oxidase 1)
- C23G10.1 (Serine/threonine-protein phosphatase C23G10.1)
- C34F6.11 (MARVEL domain-containing protein)
- C47E8.11 (uncharacterized protein)
- C49C3.9 (CUB_2 domain-containing protein)
- C55A6.7 (DeHydrogenases, Short chain)
- ced-1 (Cell death abnormality protein 1)
- clec-174 (C-type lectin domain-containing protein)
- clec-178 (C-type lectin domain-containing protein)
- col-178 (Nematode cuticle collagen N-terminal domain-containing protein)
- col-179 (Nematode cuticle collagen N-terminal domain-containing protein)
- col-54 (Nematode cuticle collagen N-terminal domain-containing protein)
- col-92 (Nematode cuticle collagen N-terminal domain-containing protein)
- col-93 (Nematode cuticle collagen N-terminal domain-containing protein)
- col-94 (Nematode cuticle collagen N-terminal domain-containing protein)
- daf-16 (Forkhead box protein O)
- dcr-1 (Death-promoting deoxyribonuclease)
- dct-17 (CUB-like domain-containing protein)
- dct-5 (Protein dct-5)
- decr-1.1 (putative oxidoreductase F53C11.3)
- dod-22 (CUB-like domain-containing protein)
- duox-2 (NAD(P)H oxidase (H2O2-forming))
- eef-2 (Elongation factor 2)
- elo-2 (Long chain fatty acid elongase 2)
- elt-2 (Transcription factor elt-2)
- endu-2 (EndoU domain-containing protein)
- F20G2.5 (CUB-like domain-containing protein)
- F41C3.8 (MARVEL domain-containing protein)
- fmo-2 (Flavin-containing monooxygenase)
- fshr-1 (G-protein coupled receptors family 1 profile domain-containing protein)
- gst-1 (Glutathione S-transferase P)
- his-10 (Histone H4)
- his-12 (Histone H2A)
- his-14 (Histone H4)
- his-16 (Histone H2A)
- his-18 (Histone H4)
- his-19 (Histone H2A)
- his-21 (Histone H2A)
- his-26 (Histone H4)
- his-30 (Histone H2A)
- his-31 (Histone H4)
- his-33 (Histone H2A)
- his-43 (Histone H2A)
- his-46 (Histone H4)
- his-5 (Histone H4)
- his-51 (Histone H2A)
- his-53 (Histone H2A)
- his-56 (Histone H4)
- his-57 (Histone H2A)
- his-64 (Histone H4)
- his-67 (Histone H4)
- hsf-1 (Heat shock transcription factor hsf-1)
- hsp-16.1 (Heat shock protein Hsp-16.1/Hsp-16.11)
- hsp-16.11 (Heat shock protein Hsp-16.1/Hsp-16.11)
- hsp-16.2 (Heat shock protein hsp-16.2;SHSP domain-containing protein)
- hsp-16.20 (SHSP domain-containing protein)
- hsp-16.21 (SHSP domain-containing protein)
- hsp-90 (Heat shock protein 90)
- ilys-3 (Invertebrate-type lysozyme 3)
- inpp-1 (Inositol polyphosphate-related phosphatase domain-containing protein)
- irg-4 (CUB-like domain-containing protein)
- jkk-1 (Dual specificity mitogen-activated protein kinase kinase jkk-1)
- K10D11.2 (CUB-like domain-containing protein)
- lys-10 (LYSozyme)
- lys-2 (Lysozyme-like protein 2)
- lys-4 (LYSozyme)
- lys-5 (Lysozyme-like protein 5)
- lys-6 (LYSozyme)
- lys-7 (Lysozyme-like protein 7)
- lys-8 (LYSozyme)
- maoc-1 (MaoC-like domain-containing protein)
- mek-1 (Dual specificity mitogen-activated protein kinase kinase mek-1)
- mkk-4 (MAP kinase kinase mkk-4)
- mom-4 (Mitogen-activated protein kinase kinase kinase mom-4)
- nhr-112 (Nuclear receptor domain-containing protein)
- nhr-23 (Nuclear hormone receptor family member nhr-23)
- nsy-1 (Mitogen-activated protein kinase kinase kinase nsy-1;mitogen-activated protein kinase kinase kinase)
- pgp-5 (P-GlycoProtein related)
- pmk-1 (Mitogen-activated protein kinase pmk-1)
- pqm-1 (Zinc finger transcription factor pqm-1)
- pqn-2 (Prion-like-(Q/N-rich)-domain-bearing protein)
- pqn-54 (Prion-like-(Q/N-rich)-domain-bearing protein)
- pqn-76 (Prion-like-(Q/N-rich)-domain-bearing protein)
- pqn-79 (Prion-like-(Q/N-rich)-domain-bearing protein)
- pqn-91 (Prion-like-(Q/N-rich)-domain-bearing protein)
- prx-11 (Peroxisomal biogenesis factor 11)
- rde-1 (Piwi domain-containing protein)
- sca-1 (Calcium-transporting ATPase)
- sek-1 (Dual specificity mitogen-activated protein kinase kinase sek-1)
- skn-1 (BZIP domain-containing protein;Protein skinhead-1)
- skr-3 (Skp1-related protein)
- smk-1 (Serine/threonine-protein phosphatase 4 regulatory subunit 3-like central domain-containing protein)
- spp-1 (Saposin B-type domain-containing protein)
- swt-7 (Sugar transporter SWEET)
- T07C4.3 (ANK_REP_REGION domain-containing protein)
- T19D12.4 (VWFA domain-containing protein)
- T25B9.9 (6-phosphogluconate dehydrogenase, decarboxylating)
- thn-1 (Pathogenesis-related protein 5-like)
- thn-2 (Pathogenesis-related protein 5-like)
- thn-3 (pseudo)
- tir-1 (ADP-ribosyl cyclase/cyclic ADP-ribose hydrolase;NAD(+) hydrolase tir-1;Sterile alpha and TIR motif-containing protein 1)
- unc-78 (Actin-interacting protein 1)
- vab-9 (Transmembrane protein 47)
- vhp-1 (Tyrosine-protein phosphatase vhp-1;protein-tyrosine-phosphatase)
- vit-1 (Vitellogenin-1)
- vit-2 (Vitellogenin-2)
- vit-3 (Vitellogenin-3)
- vit-4 (Vitellogenin-4)
- vit-5 (Vitellogenin-5)
- vit-6 (Vitellogenin-6)
- vsra-1 (Piwi domain-containing protein)
- Y5H2A.4 (Activated in Blocked Unfolded protein response)
- Y65B4BR.1 (Lipase_GDSL domain-containing protein)
- zip-2 (Transcription factor zip-2)
- ZK131.11 (Neogenin_C domain-containing protein;TORC_N domain-containing protein)

Set: pathogen susceptibility increased WBPhenotype:0001013
